# sinusitis

Organism: Mus musculus
Source: Rat Genome Database disease ontology annotations
Evidence codes: IMP mutant phenotype; ISO sequence orthology

A paranasal sinus disease involving inflammation of the paranasal sinuses resulting from bacterial, fungal, viral infection, allergic or autoimmune issues. Symptoms can include fever, weakness, fatigue, cough and congestion. There may also be mucus drainage in the back of the throat, called postnasal drip.

Genes annotated directly (30):
- Dkc1 (dyskeratosis congenita 1, dyskerin): ISO from ClinVar PMID:25741868
- Lta (lymphotoxin A): susceptibility, ISO PMID:11037831
- Chia1 (chitinase, acidic 1): severity, ISO PMID:19379605
- Nr3c1 (nuclear receptor subfamily 3, group C, member 1): ISO PMID:18396779
- Plaur (plasminogen activator, urokinase receptor): ISO PMID:21711960
- Sftpd (surfactant associated protein D): ISO PMID:17599561
- Il1b (interleukin 1 beta): ISO PMID:16358839
- Tlr4 (toll-like receptor 4): IMP PMID:16301373; ISO PMID:14743629
- Dnah1 (dynein, axonemal, heavy chain 1): ISO from ClinVar PMID:25741868
- Ccdc39 (coiled-coil domain containing 39): ISO from ClinVar PMID:16199547
- Sftpa1 (surfactant associated protein A1): ISO PMID:17599561
- Plau (plasminogen activator, urokinase): ISO PMID:21711960
- Tlr9 (toll-like receptor 9): ISO PMID:17283572; ISO PMID:18416964
- Il13 (interleukin 13): ISO from CTD PMID:20358028 | susceptibility, ISO PMID:20358028
- Muc5b (mucin 5, subtype B, tracheobronchial): ISO PMID:17063754
- Scnn1g (sodium channel, nonvoltage-gated 1 gamma): ISO from ClinVar PMID:12473862
- Tlr2 (toll-like receptor 2): ISO PMID:14743629
- Cfb (complement factor B): ISO PMID:14510109
- Ccl4 (C-C motif chemokine ligand 4): ISO PMID:19786211
- Ppp1r9b (protein phosphatase 1, regulatory subunit 9B): ISO from CTD PMID:18391768
- Cxcl5 (C-X-C motif chemokine ligand 5): ISO PMID:19153309
- Ltc4s (leukotriene C4 synthase): ISO PMID:17063752
- Azgp1 (alpha-2-glycoprotein 1, zinc): ISO from CTD PMID:18391768
- Scgb3a2 (secretoglobin, family 3A, member 2): ISO PMID:21385388
- Pip (prolactin induced protein): ISO from CTD PMID:18391768
- Pdgfb (platelet derived growth factor subunit B): ISO PMID:21255638
- Cftr (CF transmembrane conductance regulator): ISO from CTD PMID:16083808; ISO from ClinVar PMID:1695717 | susceptibility, ISO PMID:11773581
- Met (met proto-oncogene, receptor tyrosine kinase): ISO from CTD PMID:18391768
- Mmp9 (matrix metallopeptidase 9): ISO PMID:20392482
- Il2 (interleukin 2): ISO PMID:11758471

Further genes annotated to more specific terms (51):
Serpine1, Il17a, Prnp, Crlf2, Cyp27b1, Ptgdr2, Tlr5, Tlr8, Il1rn, Oxr1, Cdhr3, Ccl20, Mir19a, Il4, Csta2, Il22b, H2-Ab1, Cyp24a1, Il17f, Il22, Ptgds, Il21, Mbl2, Il10, Tslp,
Il6, Tlr6, Igf1, Il22ra1, Anxa1, Spink5, Prg2, Prdx6, C4a, Ptgs2, Glcci1, Tnf, Il1rl1, Il5, Rora, Tlr3, Alox5, Cd8a, Muc5ac, C3, Irak4, Tlr7, Hgf, Ccl7, Pcdh1,
Prkra

Identifier: DOID:0050127
Synonyms: Sinusitides
Parent terms: is a paranasal sinus disease; is a Inflammation; is a Respiratory Tract Infections
Child terms with annotated genes: maxillary sinusitis (1); Rhinosinusitis (55); ethmoid sinusitis (1)
